Organism: Homo sapiens
Source: singleCellBase
Tissue: NA

Markers, PMID 31348891 (42):
AGR2 AP000251.3 ASPM AUNIP AURKB BIRC5 CC2 CCNF CD CDC20 CDC25C CENPA CKAP2L COXFA4L3 H2AC14 HJURP HROB KIF15 KIF18B KIF20A KIF2C KIF4A LGALS4 MELK NCAPG
NCAPH NEK2 NUSAP1 PBK PIGR PIMREG PKMYT1 PLK1 RRM2 SGO1 SKA1 SPC25 TICRR TK1 TOP2A TPX2 UBE2C

Cell type: Amplifying cells, NA
Subtypes: Cycling transit amplifying cells
Papers: Intra-and Inter-cellular Rewiring of Human Colon during Uicerative Colitis
